# positive regulation of protein folding

Organism: Xenopus laevis
Source: Gene Ontology annotations
Aspect: biological process
Evidence codes: IMP mutant phenotype

Any process that activates or increases the frequency, rate or extent of protein folding.

Genes annotated directly (1):
- sfrp5.L (secreted frizzled-related protein 5 L homeolog): acts upstream of or within, IMP PMID:18981481

Identifier: GO:1903334
Synonyms: up regulation of protein folding; up-regulation of protein folding; upregulation of protein folding
Parent terms: is a positive regulation of cellular process; is a regulation of protein folding
Regulates: positively regulates protein folding
